sphingolipid C4-monooxygenase activity
Rattus norvegicus, Gene Ontology annotations

Catalysis of the reaction: a dihydroceramide + 2 Fe(II)-[cytochrome b5] + 2 H+ + O2 = a phytoceramide + 2 Fe(III)-[cytochrome b5] + H2O.

Identifier: GO:0102772
Parent terms: is a oxidoreductase activity, acting on paired donors, with incorporation or reduction of molecular oxygen, another compound as one donor, and incorporation of one atom of oxygen
Aspect: molecular function
Evidence codes: IEA electronic annotation; ISO sequence orthology; ISS sequence or structural similarity

Genes annotated directly (1):
- Degs2 (delta(4)-desaturase, sphingolipid 2): enables, IEA; ISS; ISO
